Organism: Homo sapiens
Source: KEA3, Cheng.KSIN library
Content: kinase-substrate interactions compiled by Cheng and colleagues

Substrates (6):
- MAPK1 (mitogen-activated protein kinase 1)
- MAPK8 (mitogen-activated protein kinase 8)
- MDM4 (MDM4 regulator of p53)
- SMAD4 (SMAD family member 4)
- TDP2 (tyrosyl-DNA phosphodiesterase 2)
- UHMK1 (U2AF homology motif kinase 1)

Kinase: ACVR1B (activin A receptor type 1B)
